Organism: Homo sapiens
Source: ChEA3 tissue library, retina
Content: genes co-expressed with the factor in samples of this tissue

Co-expressed genes (300):
SBSPON, NWD1, CNKSR3, TMEM192, TPK1, RNASEL, ALDH2, SAR1B, EFCAB6, WDR89, ACYP2, RINL, PNPLA4, CCDC148, CPQ, RP11-568K15.1, FEM1A, DNAH6, COG2, LYRM7, TRPM6, CPM, SFXN5, ABCA6, KIF6,
CFAP221, SLC2A5, PIGP, MDH1B, XKR9, COL28A1, ANKRD7, FGGY, RASGRP3, ABCA13, STK33, CCDC91, RGS1, KCNJ5, NUDT16L2P, KANK3, TBC1D32, SLC25A16, CYP4F11, TMEM116, ABCA9, PKHD1, MRO, KATNAL2, CPPED1,
POFUT3, A2ML1, CLN5, MORN3, MROH7, TLR7, FCGR2B, FAM181B, PRND, TEX9, ZNF780A, PPARA, ACADSB, RCSD1, ACOT11, DNAAF4, GLRA3, HTRA4, WHAMMP2, KPNA5, ADAMTSL3, ATP9B, GIMAP5, PKD1L2, NME7,
C8orf34, TCEANC, NEGR1, MTND6P14, TBC1D8B, SEC14L6, SLC7A7, STK3, ATP10B, SPN, CYP4F3, KCNE4, ZNF44, TAT, ADAMTS4, MOSPD2, SLC11A1, PXMP4, SULT2A1, RP13-726E6.2, SCNN1B, DPPA4, CCT6B, VWA7, CA5A,
NAALADL2, ARMC10, DIPK2B, SULT1C5P, TTC7B, PCSK5, GALC, USP33, SEL1L2, ADGRF1, ZNF506, HTN3, GLB1L3, WDR93, ARHGAP28, B4GALT4, LRMDA, SKINT1L, HLA-DQB1, KIR2DL3, CSMD1, ALG14, MTND5P35, MARVELD3, CTB-159G17.3,
C2, HYKK, ADGRF2P, C12orf60, ZNF554, SPINK9, OR7E94P, GRAMD2A, RP11-167N24.3, GSTO2, LGI1, ZNF383, MTND5P9, RPL3L, ABO, ZNF429, ANXA13, LMNTD1, EIF4E, AMN1, TMCO5B, CSN2, AL356289.1, ZNF442, MANSC1,
AC093642.5, MUC17, C1orf87, ZNF396, SPATA2P1, MTND5P27, KMO, TCAF2, NOS1, SPEF2, RNLS, RP11-814E24.1, MARCKSL1P2, ANKRD26P1, PDE12, DNAH9, C11orf52, AL138479.3, PTPRC, CDH26, CD84, HLA-F, SACK1F, TMEM45A, NUDT9,
ASTN2, SDCCAG8, MTCO1P11, SCIN, PLA2G7, CCDC144A, IGFN1, TRGV9, AGBL4, AC008072.1, IQCF3, ZNF19, MIPOL1, IGSF6, OR4A14P, FGD5, MTND5P3, GYG2P1, USHBP1, ARHGAP15, USP32P1, LILRB4, TRIM4, GLIPR1L2, ZNF556,
ZNF426, RP11-749H20.3, RGMA, DNAH3, MTND5P13, TG, RP11-9J18.1, TPRXL, SIGLEC8, CYP46A1, RBMY2FP, HTN1, GABRP, CCDC32, KLHL6, RNASET2, AP002962.1, CLN8, SSX2, METTL25, ABCC9, APELA, ATAD3C, MTCYBP16, EFCAB12,
CYP2B6, TREM1, RP5-1063M23.3, CFAP54, EPPIN, IDO2, ZNF568, KIR3DX1, BMS1P17, SLC38A6, CDKL3, SLC19A4P, TNIP3, CNR2, MTND2P12, RP11-526A4.1, HOXB13, LALBA, MPZL3, ZNF490, HRG, CHURC1, TTC34, MZB1, NANOG,
PLA2G2D, PLCXD3, NCMAP, MTND5P24, FRK, CHST6, NECTIN4-AS1, VENTX, FAM153CP, MTCO3P17, KRT26, RPL7L1P10, SNIP1, BLOC1S6, SLCO1A2, MTND5P32, PPIAL4G, CEACAM22P, ALPK1, CTC-281F24.3, IYD, CASP10, ANKRD30B, ADAM32, GPRASP3P1,
DNAI4, GUCY1B2, SLFN12L, FTO, TRPV3, C16orf89, ZNF542P, MAS1, NAV3, RP11-307A17.2, CAPS2, ACSM2A, ZNF626, ZNF774, TNFRSF9, OLR1, CYP4A11, MTND1P15, KLHL33, RGPD3, WDPCP, MAB21L3, PLA2G4F, EFCAB3, C5AR1

Transcription factor: L3MBTL4 (L3MBTL histone methyl-lysine binding protein 4)
